Organism: Homo sapiens
Source: miEAA, NPInter mature

microRNAs (84):
hsa-miR-1185-5p, hsa-miR-1233-3p, hsa-miR-1236-3p, hsa-miR-1261, hsa-miR-129-1-3p, hsa-miR-129-2-3p, hsa-miR-1302, hsa-miR-1304-5p, hsa-miR-136-3p, hsa-miR-16-2-3p, hsa-miR-1827, hsa-miR-186-3p, hsa-miR-18b-3p, hsa-miR-195-3p, hsa-miR-200a-3p, hsa-miR-200b-3p, hsa-miR-200c-3p, hsa-miR-2053, hsa-miR-20a-3p, hsa-miR-2117, hsa-miR-218-1-3p, hsa-miR-223-3p, hsa-miR-299-3p, hsa-miR-300, hsa-miR-302a-3p,
hsa-miR-302c-3p, hsa-miR-30a-3p, hsa-miR-30b-3p, hsa-miR-30c-1-3p, hsa-miR-30d-3p, hsa-miR-30e-3p, hsa-miR-31-3p, hsa-miR-3120-3p, hsa-miR-3123, hsa-miR-3125, hsa-miR-3133, hsa-miR-3138, hsa-miR-3143, hsa-miR-3176, hsa-miR-3182, hsa-miR-3185, hsa-miR-323a-3p, hsa-miR-330-3p, hsa-miR-335-3p, hsa-miR-33a-3p, hsa-miR-33b-3p, hsa-miR-374a-3p, hsa-miR-381-3p, hsa-miR-382-3p, hsa-miR-410-3p,
hsa-miR-4255, hsa-miR-4276, hsa-miR-4280, hsa-miR-4298, hsa-miR-4307, hsa-miR-450b-3p, hsa-miR-452-3p, hsa-miR-455-3p, hsa-miR-466, hsa-miR-494-3p, hsa-miR-495-3p, hsa-miR-504-5p, hsa-miR-520d-3p, hsa-miR-524-3p, hsa-miR-543, hsa-miR-544a, hsa-miR-550a-3p, hsa-miR-550a-5p, hsa-miR-583, hsa-miR-586, hsa-miR-587, hsa-miR-618, hsa-miR-631, hsa-miR-633, hsa-miR-641,
hsa-miR-650, hsa-miR-656-3p, hsa-miR-668-3p, hsa-miR-7-1-3p, hsa-miR-7-2-3p, hsa-miR-764, hsa-miR-877-3p, hsa-miR-885-3p, hsa-miR-944

microRNA set: DSTN
